GO term: prenol kinase activity
Species: Arabidopsis thaliana
Database: Gene Ontology annotations
Description: Catalysis of the reaction: prenol + nucleoside triphosphate = prenyl phosphate + nucleoside diphosphate activity.
Identifier: GO:0052673
Synonyms: prenol phosphotransferase activity; prenyl alcohol kinase activity; prenyl alcohol phosphotransferase activity
Parent terms: is a phosphotransferase activity, alcohol group as acceptor
Aspect: molecular function
Evidence codes: IBA biological aspect of ancestor; IDA direct assay

Genes annotated directly (1):
- FOLK (Phosphatidate cytidylyltransferase family protein): enables, IDA PMID:21395888; IDA PMID:38124486; IBA
